Organism: Schizosaccharomyces pombe
Source: PomBase single-locus phenotype annotations

Genes whose perturbation gives this phenotype (6):
- mst1 (histone acetyltransferase, KAT5 family Mst1): mst1-L344S (amino_acid_mutation, Not assayed or wild type, gel electrophoresis) PMID:30992049
- cds1 (replication checkpoint kinase cds1): cds1delta (deletion, Other) PMID:34108240
- nup132 (nucleoporin, WD repeat Nup132): nup132delta (deletion, Enzyme assay data) PMID:38917328
- cdc45 (DNA replication pre-initiation complex subunit Cdc45): cdc45-3A (amino_acid_mutation, Not assayed or wild type, Other) PMID:34108240; cdc45-3D (amino_acid_mutation, Not assayed or wild type, Other) PMID:34108240
- hhf2 (histone H4 h4.2): hhf2-KR (amino_acid_mutation, Not assayed or wild type, gel electrophoresis) PMID:30992049
- hst4 (histone deacetylase, Sirtuin family, NAD-dependent Hst4): hst4-4SA (amino_acid_mutation, Not assayed or wild type, microscopy) PMID:34608864

Phenotype: decreased replication fork processing
A cell phenotype observed in the vegetative growth phase of the life cycle in which the occurrence of replication fork processing is decreased. Replication fork processing is process in which a DNA replication fork that has stalled (due to DNA damage, DNA secondary structure, bound proteins, dNTP shortage, or other causes) is repaired and replication is restarted.
Identifier: FYPO:0007255
Synonyms: decreased collapsed replication fork processing; decreased recovery from replication fork arrest; decreased recovery from replication fork stalling; decreased replication fork processing during vegetative growth; reduced replication fork processing
Parent terms: is a abnormal replication fork processing
